Organism: Homo sapiens
Source: Harmonizome dataset DisGeNET Gene-Disease Associations
Set type: disease
Association: gene-disease associations curated from genetic association studies
Measurement: genetic association by data aggregation from genome-wide association and other genetic association studies

Genes (10):
- ATF1 (activating transcription factor 1)
- CD151 (CD151 molecule (Raph blood group))
- CD6 (CD6 molecule)
- CREB1 (cAMP responsive element binding protein 1)
- CREM (cAMP responsive element modulator)
- CRTC1 (CREB regulated transcription coactivator 1)
- EGFR (epidermal growth factor receptor)
- ERBB3 (erb-b2 receptor tyrosine kinase 3)
- EWSR1 (EWS RNA binding protein 1)
- TRIM11 (tripartite motif containing 11)

Set: Adult Clear Cell Sarcoma Of Soft Parts
Link: https://www.disgenet.org/browser/0/1/0/C1332198
